Organism: Homo sapiens
Source: Gene Ontology annotations
Aspect: biological process
Evidence codes: IBA biological aspect of ancestor; IEA electronic annotation; ISS sequence or structural similarity; NAS non-traceable author statement; TAS traceable author statement

Genes annotated directly (4):
- GRID2 (glutamate ionotropic receptor delta type subunit 2): involved in, ISS; IBA
- GRIN2D (glutamate ionotropic receptor NMDA type subunit 2D): involved in, IBA; IEA
- GRIA2 (glutamate ionotropic receptor AMPA type subunit 2): involved in, TAS (occurs in postsynapse) PMID:21221849; IBA
- SLC1A4 (solute carrier family 1 member 4): involved in, NAS PMID:16897601

Genes annotated directly: involved in, IBA (25):
GRIN2B, GRIA4, GRIN3B, GRIN3A, GRIK2, GRID1, SLC17A8, GRIK4, GRIN2A, CNIH3, GRIK1, GRIK3, SLC17A7, NAPB, CACNB4, GRIK5, GRIA1, UNC13A, SLC17A6, NAPA, UNC13B, CNIH2, UNC13C, GRIA3, GRIN2C

Genes annotated directly: involved in, IEA (4):
- P2RX1 (purinergic receptor P2X 1)
- ADORA2A (adenosine A2a receptor)
- NR3C1 (nuclear receptor subfamily 3 group C member 1)
- VPS54 (VPS54 subunit of GARP complex)

GO term: synaptic transmission, glutamatergic
The vesicular release of glutamate from a presynapse, across a chemical synapse, the subsequent activation of glutamate receptors at the postsynapse of a target cell (neuron, muscle, or secretory cell) and the effects of this activation on the postsynaptic membrane potential and ionic composition of the postsynaptic cytosol. This process encompasses both spontaneous and evoked release of neurotransmitter and all parts of synaptic vesicle exocytosis. Evoked transmission starts with the arrival of an action potential at the presynapse.
Identifier: GO:0035249
Synonyms: glutamatergic synaptic transmission
Parent terms: is a chemical synaptic transmission
